# IRX4 (iroquois homeobox 4)

Organism: Homo sapiens
Source: ChEA3 tissue library, heart
Content: genes co-expressed with the factor in samples of this tissue

Co-expressed genes (300):
MMP15 ADGRB2 NKX2-5 HCN4 EPHB3 ERBB2 NEURL2 TNNI1 GJA3 ZSCAN1 CENPVL3 FAM201B MAGEF1 SREBF2 MAGED2 C1QTNF4 RTN4RL1 COL18A1 PRRT4 RADIL TRH GRIA4 SORCS1 IRX2 TRPC3
SMTNL2 CACNA1G TBX2 IRX2-DT IRX1 LRRN4 FAM171A2 KIF26B GATA5 MIR1915HG OBSL1 NKX2-6 GATA4 IRF2BPL SPSB4 PLD3 ANKRD63 MAN1C1 VCAM1 FGF16 BMP7 PFKP WNT11 PRDM16 KCNH7
CREM SMAD6 TLE6 CNTN5 WNT2 DOK4 RSPH14 NDN PTH1R NAP1L3 IL17D MEIS2 LRFN1 RASSF5 CPS1 WDR6 CCDC60 ATP1A1 ALDH4A1 KLHDC3 ADAM11 CYFIP2 FBXO46 FOXO6 LBH
DKKL1 PCDHB8 ANGPT1 TBX10 DHRS13 TSPAN15 RIMS3 ADRA2B NTN3 EGFEM1P USP11 DEAF1 NISCH TMEM163 IL25 PTH2 ID4 RP1-161N10.1 BRAT1 PEMT AKAP8L KIAA0319 ICAM4 MIF EMILIN2
DACT1 SPATA25 PIGQ OGDHL RP11-1348G14.6 BNIP3 RCSD1 DERL3 BEX4 KIF26A SOX12 PNMA8B CCDC8 EXTL3 AC009133.22 PTOV1 WFIKKN1 ENTREP1 PAGR1 APBB1 GAS2L1P2 FAAP100 REPIN1 PRMT6 CLCNKB
UNC5CL FBN2 HDAC5 PNMA8A ADGRG7 ANKRD16 PGAM1 LTBP1 RXRG ARTN TPI1 NAT14 CACNG6 H1-10 NT5C3B HEY2 SEPTIN12 RP11-262H14.5 SORCS3 MDK SCRIB PCDHAC2 PDGFD PCDHAC1 AMH
EFNB3 SLC30A3 MIB2 BAMBI SAMD10 RP11-544M22.13 TSTD1 GDF2 SMARCD3 MVB12B COL11A2 MYL4 GAS2L1P1 ZNF775 GREP1 IGFALS KNDC1 SLC26A11 FRAT1 HAND2 FXYD6 C9orf50 SH3GLB2 ABCA7 TMEM132A
HMGCLL1 RBM38 NRSN2 FANCE BBLN BMP5 ALDOA PCDHB10 BCAM PSAPL1 NRXN1 DHX30 TAF6L CELSR1 PAQR6 RAVER1 CACNA1D PRXL2B SIX5 SH3GL3 RHOT2 PRR5 ZNF837 BMP2 SSBP4
PCDHB2 ARHGAP39 SMIM45 PDXP CPXM1 ASTN1 GCK MCRIP2P1 CTB-60B18.23 ZNF467 EZR SNTA1 PRDX2 PCDHA10 TSPOAP1 CORO6 NAA40 SHROOM2 LRRC24 PBX4 MYL7 ZNF512B ARHGAP45 CROCCP4 LRRC75B
USH1G ADAMTS19 CCDC102A KLHDC8B WDR86 ZNRF3 HGFAC SLIT1 BEX3 ASPNAT PCDHA2 UNC5B KCNQ5 TMC6 AKAP17A CENPVL1 RP11-141O19.1 MAT1A WDR18 CACHD1 AP000344.4 SC5D PACS2 PPP6R1 HDAC6
IFT140 ZNF219 GPS1 LRRC41 LRRN3 COQ8B CITED4 PDK1 NR2F6 TRIM24 PJA1 BEX2 KLHL14 AMHR2 SLC25A5 PPFIA2 MATCAP1 USP22 CBX4 TSPYL3 EXOC7 TMEM94 ADCK5 RHPN1 CACNA1H
TMEM259 CADM4 MAPK8IP3 OTUB1 ALK SEMA6D ITM2C PYGO2 RP11-120I21.3 SCRN2 RP11-561C5.4 FBH1 SNRNP70 MYH6 BIK ABHD8 TMEM129 PPP2R1A ANXA6 TMEM161A PLAAT1 ZNF74 DIPK1B B4GAT1 INTS1
